Organism: Homo sapiens
Source: DSigDB
Evidence: ChEMBL activity

Targets (1):
- XIAP (X-linked inhibitor of apoptosis)

Compound: SM-122
